GO term: positive regulation of pro-T cell differentiation
Species: Homo sapiens
Database: Gene Ontology annotations
Description: Any process that activates or increases the frequency, rate or extent of pro-T cell differentiation.
Identifier: GO:2000176
Synonyms: positive regulation of pro-T lymphocyte differentiation
Parent terms: is a positive regulation of T cell differentiation; is a positive regulation of lymphoid progenitor cell differentiation; is a regulation of pro-T cell differentiation
Regulates: positively regulates pro-T cell differentiation
Aspect: biological process
Evidence codes: IEA electronic annotation; ISS sequence or structural similarity

Genes annotated directly (1):
- ZBTB1 (zinc finger and BTB domain containing 1): involved in, ISS; IEA
